Organism: Sus scrofa
Source: Gene Ontology annotations
Aspect: molecular function
Evidence codes: IBA biological aspect of ancestor; IEA electronic annotation

Genes annotated directly (2):
- DLAT (dihydrolipoamide S-acetyltransferase): enables, IEA; IBA
- PDHX (pyruvate dehydrogenase complex component X): enables, IEA

GO term: dihydrolipoyllysine-residue acetyltransferase activity
Catalysis of the reaction: N(6)-[(R)-dihydrolipoyl]-L-lysyl-[protein] + acetyl-CoA = N(6)-[(R)-S(8)-acetyldihydrolipoyl]-L-lysyl-[protein] + CoA.
Identifier: GO:0004742
Synonyms: dihydrolipoamide S-acetyltransferase activity
Parent terms: is a S-acetyltransferase activity; is a catalytic activity, acting on a protein
